# positive regulation of vasodilation

Organism: Homo sapiens
Source: Harmonizome dataset GO Biological Process Annotations 2015
Set type: biological process

Any process that activates or increases the frequency, rate or extent of vasodilation. (Gene Ontology, GO_0045909)

Genes (27):
ADCYAP1, ADM, ADRA2A, AGT, AGTR2, ALOX12, CFTR, CPS1, EGFR, EPHX2, F2RL1, GJA1, GJA5, GPER1, HMOX1, INS, NOS1, NOS2, NOS3, NPPC, PLA2G6, PPARD, PTPRM, SCPEP1, UCN,
UTS2, VIP

Link: http://amigo.geneontology.org/amigo/term/GO:0045909
